# defense response to Gram-negative bacterium

Organism: Sus scrofa
Source: Gene Ontology annotations
Aspect: biological process
Evidence codes: IBA biological aspect of ancestor; IEA electronic annotation; ISS sequence or structural similarity

Reactions triggered in response to the presence of a Gram-negative bacterium that act to protect the cell or organism.

Genes annotated directly (7):
- BPI (bactericidal permeability increasing protein): involved in, IBA; IEA
- CHGA (chromogranin A): involved in, IEA; ISS
- CST11 (cystatin 11): involved in, IEA; IBA
- DEFB4A (defensin, beta 1): involved in, ISS
- DMBT1 (deleted in malignant brain tumors 1): involved in, ISS
- HMGB2 (high mobility group box 2): involved in, ISS; ISS (occurs in leukocyte; occurs in spleen; occurs in kidney); ISS (occurs in spleen; occurs in kidney); IEA
- RNASE6 (ribonuclease A family member 6): involved in, IBA; IEA

Genes annotated directly: involved in, IBA (25):
A0A287AWM1 PR39 P12067 LYPD8 A0A287B046 LOC102159373 PMAP37 TLR4 PMAP-23 LOC100626020 LOC110258651 NPG2 NPG5 NPG4 PMAP-36 P51524 LOC110255221 NPG1 P15175 P12069 NPG3 LALBA CPSF6 LYZ A0A8W4FEE8

Genes annotated directly: involved in, IEA (28):
- ADGRB1 (adhesion G protein-coupled receptor B1)
- AQP1 (aquaporin 1)
- BPIFC (BPI fold containing family C)
- CASP1 (caspase 1)
- DEFB119 (defensin beta 119)
- DEFB127 (defensin beta 127)
- DEFB128 (defensin beta 128)
- DEFB136 (defensin beta 136)
- DROSHA (drosha ribonuclease III)
- FCN2 (ficolin 2)
- GSDMD (gasdermin D)
- H2BC11 (H2B clustered histone 11)
- IGHM
- IL12B (interleukin 12B)
- IL17F (interleukin 17F)
- IL23A (interleukin 23 subunit alpha)
- LBP (lipopolysaccharide binding protein)
- LCE3B
- MPEG1 (macrophage expressed 1)
- NFKBIZ (NFKB inhibitor zeta)
- OPTN (optineurin)
- RARRES2 (retinoic acid receptor responder 2)
- ROMO1 (reactive oxygen species modulator 1)
- SERPINE1 (serpin family E member 1)
- SSC5D (scavenger receptor cysteine rich family member with 5 domains)
- TFEB (transcription factor EB)
- TLR9 (toll like receptor 9)
- UMOD (uromodulin)

Further genes annotated to more specific terms (3):
DAO, ELANE, F2

Identifier: GO:0050829
Synonyms: defence response to Gram-negative bacteria; defence response to Gram-negative bacterium; defense response to Gram-negative bacteria
Parent terms: is a defense response to bacterium
Child terms with annotated genes: biosynthetic process of antibacterial peptides active against Gram-negative bacteria (1); neutrophil-mediated killing of gram-negative bacterium (3)
